GO term: fusion of virus membrane with host plasma membrane
Species: Homo sapiens
Database: Gene Ontology annotations
Description: Fusion of a viral membrane with the host cell membrane during viral entry. Results in release of the virion contents into the cytoplasm.
Identifier: GO:0019064
Synonyms: viral envelope fusion with host cell membrane; viral envelope fusion with host membrane; viral envelope fusion with host plasma membrane
Parent terms: is a membrane fusion involved in viral entry into host cell; is a membrane fusion
Aspect: biological process
Evidence codes: IDA direct assay

Genes annotated directly (3):
- CTSL (cathepsin L): involved in, IDA PMID:32855215
- GAS6 (growth arrest specific 6): involved in, IDA in interaction with taxon 10245 PMID:21501828
- NECTIN2 (nectin cell adhesion molecule 2): involved in, IDA in interaction with taxon 10310 PMID:12915581
